Organism: Xenopus tropicalis
Source: Alliance of Genome Resources disease annotations
Evidence codes: IEA electronic annotation

Associated genes (3):
- myo5a (myosin VA): implicated via orthology, IEA based on MYO4 (Sce), MYO5A (Hsa), Myo5a (Mmu), hum-2 (Cel)
- myo5b (myosin VB): implicated via orthology, IEA based on MYO4 (Sce), hum-2 (Cel)
- myo5c (myosin VC): implicated via orthology, IEA based on MYO4 (Sce), hum-2 (Cel)

Disease: Griscelli syndrome type 1
A Griscelli syndrome characterized by silvery gray sheen of the hair, hypopigmentation of the skin and neurological impairment without immunodeficiency that has material basis in mutations in the MYO5A gene on chromosome 15q21.2.
Identifier: DOID:0060832
Synonyms: Griscelli-Prunieras syndrome type 1; Griscelli-Pruniéras syndrome type 1; Griscelli syndrome, cutaneous and neurological type; Griscelli syndrome, cutaneous and neurologic type; Griscelli syndrome with neurological impairment; Griscelli syndrome with neurologic impairment
Parent terms: is a Griscelli syndrome
